# negative regulation of hemocyte differentiation

Organism: Drosophila melanogaster
Source: Gene Ontology annotations
Aspect: biological process
Evidence codes: IMP mutant phenotype

Any process that stops, prevents, or reduces the frequency, rate or extent of hemocyte differentiation.

Genes annotated directly (6):
- cact (cactus): involved in, IMP PMID:27163255
- heix (heixuedian): involved in, IMP PMID:25530181
- lwr (lesswright): involved in, IMP PMID:27163255
- repo (reversed polarity): involved in, IMP PMID:30504274
- ush (u-shaped): involved in, IMP PMID:27163255
- wg (wingless): involved in, IMP PMID:19460351

Further genes annotated to more specific terms (13):
btl, sl, gcm2, Pten, N, CSN5, srp, gcm, neur, He, Ser, bnl, cher

Identifier: GO:0045611
Synonyms: down regulation of hemocyte differentiation; down-regulation of hemocyte differentiation; downregulation of hemocyte differentiation; negative regulation of arthropod blood cell differentiation
Parent terms: is a negative regulation of immune system process; is a negative regulation of cell differentiation; is a regulation of hemocyte differentiation
Regulates: negatively regulates hemocyte differentiation
Child terms with annotated genes: negative regulation of lamellocyte differentiation (9); negative regulation of crystal cell differentiation (7); negative regulation of plasmatocyte differentiation (3)
